hypostomal sclerite
Drosophila melanogaster, FlyBase phenotype annotations (phenotypic class, or the anatomical structure affected)

Part of the pharyngeal sclerite consisting of two lateral bars connected by a bridge (H) across the floor of the atrium, just anterior to the opening of the salivary duct.

Identifier: FBbt:00001849
Synonyms: H-piece
Parent terms: is a sclerite; part of labial segment; part of cephalopharyngeal skeleton

Genes whose perturbation gives this phenotype (23):
- aos (argos): aos<Δ7> PMID:10477301
- apt (apontic): apt<41> PMID:9310327; apt<167> PMID:9310327
- brk (brinker): brk<unspecified> PMID:11180803
- Btk (Bruton tyrosine kinase): Btk<k05610> PMID:9660965; Btk<k00206> PMID:9660965
- cnc (cap-n-collar): cnc<B.hs> (heat sensitive) PMID:9778513
- Cpsf160 (Cleavage and polyadenylation specificity factor 160): Cpsf160<V> PMID:9604891
- cv-c (crossveinless c): cv-c<M62> PMID:15843408
- Dfd (Deformed): Dfd<16> PMID:11139504
- Dll (Distal-less): Dll<5> PMID:28305467; Dll<15> PMID:28305467
- Egfr (Epidermal growth factor receptor): Egfr<top-101> PMID:1425358
- exd (extradenticle): exd<1> PMID:9832527; exd<2> PMID:1976570
- fs(1)h (female sterile (1) homeotic): fs(1)h<rnc> PMID:9832527
- ftz (fushi tarazu): ftz<11> PMID:6421639; ftz<10> PMID:6421639; ftz<6> PMID:6421639
- gt (giant): gt<XH> PMID:2504582
- hb (hunchback): hb<12> PMID:11518507
- kkv (krotzkopf verkehrt): kkv<63-20> PMID:15747378
- kn (knot): kn<hs.PS> (heat sensitive) PMID:10477305
- Raf (Raf oncogene): Raf<7> (maternal effect) PMID:2516795; Raf<11> (maternal effect) PMID:2516795; Raf<C2Z2> (maternal effect) PMID:2516795
- retn (retained): retn<2> (germline clone) PMID:10477301; retn<1> (germline clone) PMID:10477301
- robo2 (roundabout 2): robo2<S4-14> PMID:11472832
- slp1 (sloppy paired 1): slp1<3> PMID:1317319; slp1<A509> PMID:1317319; slp1<Δ41E> PMID:1317319
- spen (split ends): spen<poc361> PMID:10556062; spen<poc231> PMID:9310327
- stout (strung out): stout<4> PMID:9832527; stout<UA104> PMID:9832527; stout<TA181> PMID:9832527
